acetylgalactosaminyltransferase activity
Xenopus laevis, Gene Ontology annotations

Catalysis of the transfer of an N-acetylgalactosaminyl residue from UDP-N-acetyl-galactosamine to an oligosaccharide.

Identifier: GO:0008376
Synonyms: GalNAc transferase activity
Parent terms: is a UDP-glycosyltransferase activity; is a hexosyltransferase activity
Child terms with annotated genes: polypeptide N-acetylgalactosaminyltransferase activity (16); N-acetyl-beta-glucosaminyl-derivative 4-beta-N-acetylgalactosaminyltransferase activity (4); alpha-1,4-N-acetylgalactosaminyltransferase activity (1); glucuronylgalactosylproteoglycan 4-beta-N-acetylgalactosaminyltransferase activity (3)
Aspect: molecular function
Evidence codes: IEA electronic annotation; ISS sequence or structural similarity

Genes annotated directly (1):
- b3galnt2.L (beta-1,3-N-acetylgalactosaminyltransferase 2 L homeolog): enables, ISS

Genes annotated directly: enables, IEA (12):
b4galnt3.L b4galnt3.S b4galnt4.L b4galnt4.S chpf.L chpf.S chpf2.S chsy1.L chsy1.S csgalnact1.L csgalnact1.S csgalnact2.L

Further genes annotated to more specific terms (17):
- galnt6.3.L (polypeptide N-acetylgalactosaminyltransferase 6, gene 3 L homeolog)
- galnt14.S (polypeptide N-acetylgalactosaminyltransferase 14 S homeolog)
- galnt6.S (polypeptide N-acetylgalactosaminyltransferase 6 S homeolog)
- extl2.L (exostosin-like glycosyltransferase 2 L homeolog)
- galnt3.L (polypeptide N-acetylgalactosaminyltransferase 3 L homeolog)
- galnt11.S (polypeptide N-acetylgalactosaminyltransferase 11 S homeolog)
- galnt13.S (polypeptide N-acetylgalactosaminyltransferase 13 S homeolog)
- galnt13.L (polypeptide N-acetylgalactosaminyltransferase 13 L homeolog)
- galnt3.S (polypeptide N-acetylgalactosaminyltransferase 3 S homeolog)
- galnt10.L (polypeptide N-acetylgalactosaminyltransferase 10 L homeolog)
- galnt5.L (polypeptide N-acetylgalactosaminyltransferase 5 L homeolog)
- galnt16.L (polypeptide N-acetylgalactosaminyltransferase 16 L homeolog)
- galnt1.S (polypeptide N-acetylgalactosaminyltransferase 1 S homeolog)
- galnt5.S (polypeptide N-acetylgalactosaminyltransferase 5 S homeolog)
- galnt11.L (polypeptide N-acetylgalactosaminyltransferase 11 L homeolog)
- galnt14.L (polypeptide N-acetylgalactosaminyltransferase 14 L homeolog)
- galnt2.S (polypeptide N-acetylgalactosaminyltransferase 2 S homeolog)
